neurilemmoma
Rattus norvegicus, Alliance of Genome Resources disease annotations

A neuroma that is characterized as a benign nerve sheath tumor that is composed of Schwann cells.

Identifier: DOID:3192
Synonyms: benign neurilemmoma; MPNST; neurilemmomas; neurilemmosarcoma; neurilemoma; neurinoma
Parent terms: is a cell type benign neoplasm; is a neuroma
Child terms with annotated genes: acoustic neuroma (13); schwannomatosis (5); peripheral nerve schwannoma (2)
Evidence codes: IEA electronic annotation; IEP expression pattern

Associated genes (10):
- Kdr (kinase insert domain receptor): marker via orthology, IEA based on KDR (Hsa)
- Serpine1 (serpin family E member 1): marker via orthology, IEA based on SERPINE1 (Hsa)
- Atad5 (ATPase family, AAA domain containing 5): marker via orthology, IEA based on ATAD5 (Hsa)
- Cdkn2a (cyclin-dependent kinase inhibitor 2A): implicated via orthology, IEA based on CDKN2A (Hsa)
- Cdkn2b (cyclin-dependent kinase inhibitor 2B): implicated via orthology, IEA based on CDKN2A (Hsa)
- Nf2 (NF2, moesin-ezrin-radixin like (MERLIN) tumor suppressor): implicated via orthology, IEA based on NF2 (Hsa)
- Pecam1 (platelet and endothelial cell adhesion molecule 1): marker via orthology, IEA based on PECAM1 (Hsa)
- Six1 (SIX homeobox 1): marker via orthology, IEA based on SIX1 (Hsa)
- Snca (synuclein alpha): marker, IEP PMID:11810180
- Lztr1 (leucine zipper like post translational regulator 1): implicated via orthology, IEA based on LZTR1 (Hsa)

Further genes annotated to more specific terms (15):
- Bdnf (brain-derived neurotrophic factor)
- Vegfa (vascular endothelial growth factor A)
- Smarcb1 (SWI/SNF related BAF chromatin remodeling complex subunit B1)
- Tp53 (tumor protein p53)
- Cav1 (caveolin 1)
- Ercc2 (ERCC excision repair 2, TFIIH core complex helicase subunit)
- Cdkn1a (cyclin-dependent kinase inhibitor 1A)
- Kdm4b (lysine demethylase 4B)
- Gdnf (glial cell derived neurotrophic factor)
- Igf1 (insulin-like growth factor 1)
- Fgfr1 (Fibroblast growth factor receptor 1)
- Igfbp3 (insulin-like growth factor binding protein 3)
- Cyp2e1 (cytochrome P450, family 2, subfamily e, polypeptide 1)
- Coq6 (coenzyme Q6 monooxygenase)
- Artn (artemin)
